Organism: Rattus norvegicus
Source: MSigDB C2, Enrichment Map gene sets
Note: members projected from human orthologs

Genes (17):
Adcy1 Cd247 Cd3d Cd3e Cd3g Cd4 Crebbp Csk Lck Prkacb Prkar1b Prkar2a Prkar2b Ptprc RT1-Da RT1-Db1 Zap70

Pathway: BIOCARTA_CSK_PATHWAY
